Avellino Corneal Dystrophy
Homo sapiens, Harmonizome dataset DisGeNET Gene-Disease Associations

Link: https://www.disgenet.org/browser/0/1/0/C1275685
Set type: disease
Association: gene-disease associations curated from genetic association studies
Measurement: genetic association by data aggregation from genome-wide association and other genetic association studies

Genes (110):
AHSA1 CRK TGFB3 BMPR2 STAT3 GADD45G IL24 IL4 IL6 AKT1 CNR2 IFNG P4HB IL33 IL1A IL26 JUNB LPIN2 CDAN1 FN1 JAK2 TNF MCIDAS CXCR3 MMP14
JUN CCR2 CXCL10 FLG2 AIMP2 CDA CAT SDC1 APP GRP ERN1 IL16 NLRP3 CD1D AGO2 TGFBI FLG BACE1 IFNA1 GATA1 FOS CCL19 ATF4 TGFB1 SOX9
HSPA5 IL7 XBP1 MAPK1 IL17A TGFB2 IL10 POLDIP2 SOCS3 CCN6 DHODH IL1B HLA-F KRT17 GRAP2 HPD CLMP CCL17 CXCL11 GCDH TRPV1 PDCD1LG2 TLR4 MMRN1 CCL27
ACD KLF1 CASP3 IL27 FOSB CCL8 IFNA13 IL22 MAPK14 SUCNR1 RNF19A JUND AIMP1 IL9 CD1A FOXF1 RPS19 SEL1L STC2 CETP IL23A CCL2 VSX1 CD1B TP53
ACE POSTN TRPA1 CCR10 IL17D CD1C PARP1 MYDGF MRGPRX2 EIF2AK2
